Organism: Homo sapiens
Source: DGIdb

Targets (4):
- GRM2 (glutamate metabotropic receptor 2): agonist; GuideToPharmacology
- GRM3 (glutamate metabotropic receptor 3): agonist; GuideToPharmacology
- GRM6 (glutamate metabotropic receptor 6): agonist; GuideToPharmacology
- GRM8 (glutamate metabotropic receptor 8): agonist; GuideToPharmacology

Compound: EGLUMEGAD
